plasma membrane (part 2 of 2)
Macaca mulatta, Gene Ontology annotations

The membrane surrounding a cell that separates the cell from its external environment. It consists of a phospholipid bilayer and associated proteins.

Identifier: GO:0005886
Synonyms: cell membrane; cellular membrane; cytoplasmic membrane; plasmalemma
Parent terms: is a membrane; part of cell periphery
Child terms with annotated genes: cornified envelope (40); immunological synapse (45); phagocytic cup (24); external side of plasma membrane (318); cytoplasmic side of plasma membrane (138); lateral plasma membrane (56); extrinsic component of plasma membrane (83); leading edge membrane (142); cell trailing edge membrane (2); growth cone membrane (6); sarcolemma (92); cell body membrane (16); tetraspanin-enriched microdomain (9); sperm plasma membrane (17); plasma membrane region (1090); plasma membrane protein complex (558); apical plasma membrane urothelial plaque (4)
Aspect: cellular component
Further genes annotated only to more specific terms: 538
Evidence codes: EXP inferred from experiment; IBA biological aspect of ancestor; IDA direct assay; IEA electronic annotation; ISS sequence or structural similarity; TAS traceable author statement

Genes annotated directly: is active in, IBA | located in, IEA, continued:
SLC30A8 CLCN2 OR4K5 HTR3B LOC696703 EPHB2 LOC697549 KCNK4 FZD4 HAS1 LOC706331 GPR34 GRIN3A RRAD STX1A YES1 MRGPRX1 CHRM1 ATP6V1B2 LOC106993363 NTSR1 LRRC8B CHRND LOC100424418 STXBP3
PROKR1 TAAR2 ZACN GPR183 ATP8B1 ARL4A SMO P2RY1 CSMD3 CMTM6 CHRNA5 TMEM198 LRRC8E ABHD17B CPNE7 ADRA1D KCNK18 OR4N4 PLEKHA2 NMUR2 CARMIL3 STEAP4 LOC715653 NRAS CORIN
PIP4K2B A0A5F8AHW3 CDC50A OPN4 KREMEN2 CPNE6 SLC2A9 LOC100424541 SYT13 GPR101 SLC39A10 ALK AQP2 LYNX1 ABCC1 GPR87 ASIC4 LOC705681 LOC699905 DSCAML1 LOC100426844 A0A1D5RJZ6 IL17RE MRAS SLC9A3
SNAP23 SLC7A3 LINGO1 DIRAS2 PANX3 IL33R LOC100428218 NOS3 A0A5F7Z944 SLC22A15 RAB8A SYT8 CYSLTR1 ATP8B2 CDC45 LOC705325 GPR146 GRIN2D ABCC10 SLC16A14 A0A5F8AVN8 H9H2Q7 A0A5F8ATE6 LOC695533 MALL
GPR61 PLIN4 CNGB3 CHP1 CHRM4 A0A5F7ZR17 OR2B3 FCMR LOC698499 OR51S1 NOX3 OR4K1 ANO8 LIN7A CNGA3 MFSD6 LOC702712 BIN2 A0A5F8A4N6 TEX38 LOC106997573 LOC114674105 A0A5F8AMV5 PALS1 ANKRD13D
IRS2 TCIRG1 ARRDC4 STYK1 BCR A0A1D5QVG6 SLC6A5 DSCAM SEMA4A CLDN12 ATP7A MARCKS TSPAN6 FAP SLC9A7 SLC22A13 RAP1A ADCY5 LOC715342 OR4K17 A0A5F7ZJL1 IGSF23 KCNN4 CLDN19 LOC114675571
STOML3 LRRC15 RTN4RL2 OR4D11 SLC39A2 TAAR4 F7GYM2 SLC16A8 PTH1R ZAP70 OR6C4 SLC26A11 GABRG1 VIM GPR75 ADGRL4 LOC106997720 SEMA4D CNTN2 KCNK16 A0A5F7ZHG8 A0A5F8AJM4 SLC27A5 TTC7A LOC100427103
TAS1R1 TRABD2B ASAH2 RAPSN IL12RB2 OR4D6 LOC695935 RHOH SLC39A8 NPY5R CTNND1 PHLDA3 TRPV1 SIPA1L3 SSTR1 SEMA4B CORO1A OR4D2 CD33 DLL1 TMEM170B CHRM2 ADAM7 IFNAR1 RND1
MS4A8 PCDHB5 MC4R AQP11 SNX4 RALB OR6X1 LOC710167 EDA2R SLC7A13 ATP9A GALR1 SLC7A7 F6S8K5 SNX9 GPRC5D KCNJ15 SGMS2 LTB4R2 AQP3 TSPAN5 SLC5A7 SLC9A6 KCNH3 LOC697422
DLL4 LOC706668 SLC4A7 CALHM5 NALF1 OR2A2 NFASC TRPC4 FZD7 NMBR PRRG2 KCNK13 PTGDR2 GABRD OR4N2 SLC41A3 TMPRSS11A LOC709264 SLC26A5 LOC107000885 ADRA1A PCDH12 GRIN3B BTLA LOC708732
ATP6V0A1 LHCGR LY6L PCDH20 PDGFRB CHRNA9 GPR141 IGFLR1 GRIN1 LOC699060 OTOP1 F7FTR7 RAB3D AFDN FRMD6 MCAM TRPM8 OPRL1 PTCHD1 CBARP MELTF KIRREL2 TM7SF3 LOC717598 SLC22A8
OR4Q3 DLL3 KCNJ1 LOC714875 CARMIL2 NKG7 GPR65 ACVR1 OR10P1 STIM2 GRM8 A0A5F8ACV7 PVR SLC39A14 SLC7A8 OR7C1 P2RX5 XPR1 NPBWR1 LOC703304 IL6R CLDN22 F6WGT3 TSPAN12 VCAM1
LOC712235 FGFR3 PCDHB13 LOC100425929 A0A5F8AKQ7 CNTN5 RRAS TLCD1 INPP5K MRGPRX3 SLC5A1 PIK3CG P2RX3 GRB14 LSAMP LOC694505 REM1 OR9I1 VAMP7 CARMIL1 LOC696485 ADRA2C VIPR1 TMPRSS11B KIR3DL12
CNTNAP4 CLMB KIRREL3 FCHSD2 ADRA2A MS4A1 PIEZO2 CNGA1 IL3RA S1PR3 LOC100425229 OR4E2 LCP1 PCDHB1 A0A5F7ZM54 RHOV JPH1 MAS1 ADCY4 LOC705993 HRH2 PIGR LOC114677618 IFITM5 CSK
ILDR1 KCNK1 SSTR4 PCDH11X HTR1D SLC16A7 NECTIN3 SLC19A1 STX1B MUSK MTNR1A GPR176 NGFR S1PR2 LOC699564 NOX4 ADCY8 ITPR2 S1PR1 VSIR CELSR2 SLC22A3 EPHA8 ABCC11 LOC719896
LOC712843 LOC106993230 BDKRB2 ATP6V0A2 LRRC8A SLC26A3 LOC100430927 VDAC1 CSPG4 TMEM100 OR7C2 INPP5J OR2AT4 LOC702940 P2RY4 IL10RA ROR1 LOC699289 ATP6V0A4 OR51E2 LOC719903 GABRR1 BAIAP2L2 OR4K2 KREMEN1
PLD2 GRIK3 LRRC19 LOC720269 GPR31 GRAMD1A BTK SLITRK6 SLC26A6 ABCG4 OR2H2 THSD7A OR2F1 OR2J3 A0A5F7ZG07 LOC713474 CLDN20 GPR84 SCARB2 RET CD2AP BEST2 EFNB1 EPHA10 SEMA7A
IL1R1 A0A5F8AMX8 ARL4D LOC722007 TRPM3 CD300LF NOX1 BST1 OR10G7 OR2A25 KCNK12 FAT2 KCTD3 ANXA7 OR4S2 TLCD2 PCDHB8 ASAP2 SLC28A3 LOC715628 LPAR1 TRBV14 LOC721445 SLC39A3 AMER1
GRAMD1C A0A5F8A5S8 CCNYL1 ACP3 GDE1 LOC718437 CLDN1 OR5V1 LOC716527 SLC28A1 GPR33 KEL TEK TLR9 GPR6 KCNK17 IL18RAP PTPRCAP F6SJW8 AGRN PARM1 SLC27A6 LOC715199 PLXNA2 LOC703727
OR4K13 ADRA1B LOC100425888 SLC41A2 SLC7A10 OR4N5 ADCY1 SLC30A4 GRPR SLC1A1 A0A5F8A8T6 PROKR2 SLC39A6 GRIN2C VAMP5 SDCBP2 SLC10A1 LOC713323 IRS4 LOC718452 BMPR1A OTOP2 LOC106993357 TBXA2R OR2D3
CLDN23 SLC38A2 CD9 OPRK1 LAX1 EPB41L3 SIGLEC15 KCNK9 NPY2R TCAF1 AGTRAP LOC709324 OR8K1 OR8H3 QRFPR F6T3S2 A0A5F8AKY3 GLP1R GRIK2 CDC42SE1 TRPV3 NEURL1 TJP3 MLNR GALR3
ATP12A HSP90AA1 DRD4 SLC19A2 IL31RA ADAM28 HJV OPN1SW TESC LOC705521 NPHS2 BRS3 LOC100429465 F2RL2 GAPT SSTR5 LGR6 ADRA2B RHOQ CDC50B MPZ SCN4B SLC38A6 CARD11 GABRG3
LY6H DCBLD2 LOC708692 GPR88 SLC5A5 TMPRSS11E NMUR1 PIRT CELSR3 TMPRSS11F TLR2 LOC716482 CLDN8 CA9 OTOP3 RFFL MMP25 KDR ARVCF SLC22A7 CEACAM7 PRLHR STOML1 SLC5A2 ADCY6
FNDC5 LOC699873 LPAR3 MMP24 PSCA A0A5F8AEG2 P2RX1 GPR174 FRMPD1 CA2 OPN3 SLC26A4 RAP2A CALHM2 VASN STAU1 LOC706213 GRIN2A SLC16A11 OR10A7 TMEM233 SLC22A2 RXFP2 ACVRL1 CRB1
RHCE KIT LOC715976 TNFRSF25 A0A5F7Z9P7 REPS1 OR6N1 LOC709651 CHRM3 A0A5F7ZYP2 AGTR2 ADCY3 A0A1D5QMZ3 VANGL2 A0A1D5QN33 TMC1 MCHR2 OR2Y1 OR5M9 TMEM150A LOC715627 SLC9C2 SLC4A8 P2RY6 PRSS55
LOC709401 PKP2

Genes annotated directly: is active in, IBA (667):
CNTNAP1, NOS2, MS4A6E, CORO1C, SLC4A9, F6YVT1, NRXN1, LLGL2, LOC107000592, PLEK, CLCN4, ROM1, DIP2B, SLC22A1, RHEB, SEMA3G, EMP1, A0A5F7ZUN3, FCHSD1, OSBPL1A, MPP7, ACVR1C, C4BPA, PIP4P1, LRRC53,
LOC114672186, IL1RAPL2, CRLF1, TSPAN10, CHRNG, A0A5F8A6M6, CHRNA6, SLC22A14, SLC6A16, DYTN, LOC719678, PIP5KL1, OPN1MW, ARHGAP44, DIP2C, ABL2, CD300LD, GP6, LOC692338, GABRR2, SPTAN1, DGKG, LOC114675624, MS4A14, RGS12,
PMEL, LRRTM4, SYT7, LOC696069, GRIA4, TSPAN16, CD300C, SNX33, LILRA1, ZNF319, OR5L1, LOC106995615, TSPAN18, RASGEF1A, LOC703259, ANXA6, RYK, ACAP3, SLC38A5, SYT6, AJM1, TSPAN4, PRLR, DTNBP1, SYT17,
LOC100427419, A0A5F7ZLK1, EPN3, KCNK7, SEMA4C, F3, TMEM130, RND3, SLC6A14, SLC39A12, SEMA5B, SLC13A4, CD300H, TRPM5, TRIL, THSD7B, SPTA1, LIM2, PIK3CB, FRK, MATK, DEF6, PTPN5, LOC695256, MS4A13,
H9H3U7, SEMA3B, VAMP3, DCC, IGSF1, LOC702851, SYT3, A0A1D5Q6Q1, PRICKLE2, KCNK5, LOC709025, KCTD15, UPK3A, MYO1H, RAP1B, GPR157, IL17REL, MPP2, ST14, RAC2, IL5RA, LRRTM3, UNC5CL, RAB12, PRRG1,
EHBP1L1, SLC9A2, A0A5F7ZMW9, GGT7, IGLON5, SLC6A7, CLDND2, ACTN3, MXRA5, LILRB1, SYT1, GRAP, LST1, CHRNE, SLC10A2, KCNJ5, KIR3DL0, SLC13A2, LRRC3, G7NLD8, MPZL2, SIGLEC6, CORO2B, SRMS, CORO7,
TCAF2, OR4D5, LOC698152, AQP5, ARF1, GUCY2D, SYT12, CLINT1, LOC715684, NPC1L1, LOC716034, NEXN, GARNL3, CSNK1G2, SLC39A5, ENPP5, ECSCR, TNFRSF1B, KCNH4, MRC2, WHRN, EPB41L1, UNC13A, GRIA2, CD5L,
EPS8L2, SAMD8, PRICKLE1, ARHGAP9, ADAM29, ALDH7A1, RTBDN, TNK1, LOC114674388, OR52M1, CSNK1G3, PIP5K1C, LRRC17, REPS2, SNAP47, CORO2A, NOX5, PTK6, RAB20, LRP10, SLC30A3, A0A5F7ZC84, ADAM21, CD300E, PLEKHG5,
RASGRP3, RND2, IFNLR1, ITSN2, RAB40A, ALOX15, OXER1, CPNE8, DNM2, ABR, SYT10, SPART, ACSL4, A0A5F7ZDP3, CPNE9, LOC713573, MFSD12, PLXNC1, EPS8L1, KCNJ4, ABL1, A1BG, CA12, A0A5F8AD86, TRPM1,
LRRC4B, MICAL1, CHIC2, STIM1, GAS7, EPHA6, A0A5F8A3Q1, LRFN1, DNM3, SLC5A9, EPN2, NINJ2, SYT5, A0A5F8A6Q5, KCNJ14, VSTM1, DOCK3, INSRR, LOC708398, LOC715292, STX17, IGSF21, HEPHL1, SLC9A8, LRRTM1,
EDIL3, LRTM2, ACTN1, CTNND2, A0A5F7ZC60, ADGRA3, DCBLD1, MMEL1, LINGO4, ACSL3, ADGRA1, RASGRF2, A0A5F7ZIF0, OSBP2, ADAM18, PILRA, AMOT, ALDH3B1, MYO1F, SEMA3A, CLEC1B, PIK3CD, CD99, SLC9C1, SLC22A4,
CUBN, TNFSF9, SLA, SEMA3C, LRP1B, LAMA4, PIP5K1B, A0A1D5Q289, SH3D19, MPP4, A0A5F8A3D7, A0A5F7ZTW3, ITK, APBA1, COBL, RGS9, ANXA10, PLSCR2, IRAK2, MS4A6A, IRAK1, RAB27A, RALGDS, LOC100426495, F6SS94,
CEACAM1, TMEM202, GUCY2F, PIP4K2C, GABRP, A0A5F8AKZ2, ARF4, KIAA1614, SLC7A14, ARRDC5, LOC700936, TSPAN3, SYT15, ADGRG7, IL12RB1, ENTHD1, MARCO, RGS3, PRICKLE3, VLDLR, SLC29A3, KCNH5, A0A5F7ZBM9, SLC16A4, CEACAM19,
PSTPIP2, MICALL1, ASAP3, ADAM2, ADAP1, PLPPR2, BCHE, LOC711939, SLC26A7, LRRN1, A0A5F8AIA5, SLC1A7, EPS8, SLC26A10, LOC697943, FRMPD2, ADGRG4, KCNJ8, MYCBP2, LINGO3, IRAK4, FRMD1, ADAM9, FOLR2, MYPN,
A0A1D5RHF9, CP, ASAP1, LOC709999, ADAM30, PLCD1, SYTL3, SLC38A4, LOC715778, EPN1, F7EYA0, SLC5A8, MX2, A0A1D5QT62, LOC697687, OSCP1, RAP1GAP, SYT2, SEMA5A, A0A1D5QP04, A0A5F7ZJN7, RAB3GAP2, LOC704495, CD300A, SLC10A6,
RGS11, SLC4A11, LOC719831, ATP11B, UNC13C, SLC22A31, SLC22A23, ATP7B, IL36R, CORO6, ARC, RRH, CLCA4, TMPRSS9, RAPGEF4, ANXA11, SLC9A4, STEAP3, SLC5A10, LOC106995742, SLC13A1, LOC114675552, LOC715912, SEMA3E, SPTBN5,
F6ZD94, SIGLEC10, RASGRF1, FLT3, LOC114674380, CEACAM18, DENND2B, LOC106995524, CEACAM20, KCNJ3, SIGLEC16, SH2B3, TRIM23, MYO1D, LRRTM2, OPN1LW, EGFLAM, OSBPL2, ADGRL1, ITFG1, GRID1, RAPGEF1, GABRA4, GALR2, LOC710293,
CBLC, BIN1, SLC4A5, MET, SIGLEC5, CLEC19A, RASGEF1C, RAB40C, LOC710997, ATP8B3, KCNN1, ACTN4, GPNMB, CD300LG, CD300LB, KCNJ9, CLCA1, MS4A7, PRPH2, MS4A10, PRSS47, LOC100429145, MS4A18, PLSCR5, LOC713632,
RAB40AL, ACBD6, SLC5A11, SYT9, STAU2, SNAP29, TSPAN19, PRPH, LOC114669832, RAPGEF5, DPEP2, SCTR, GRAP2, MX1, RAB40B, LIMD2, CDC42EP4, SIRPA, LTF, DUOX2, GYPA, LOC717432, CABP1, ELFN1, ITPR1,
SCHIP1, LOC720791, TMEM116, PTEN, RAPGEFL1, GPRIN2, SEMA3F, GRTP1, IRAK3, AXIN2, UNC13B, SIRPB2, ARHGAP12, ALDH3B2, PIK3C2G, LOC709254, PLPPR3, PLS1, ARF3, DYNAP, LRRC4C, TPRA1, DOCK2, TBC1D2, AMPH,
CLEC1A, C7H15orf62, RGL3, CHRNB2, CA14, F6ZD87, KLRF1, GGT1, MYO1A, EVL, ABCC13, GPRIN3, FNDC4, LOC100423855, A0A5F7ZVW8, RHOG, A0A5F7ZIX6, SLC16A6, SLC7A9, MS4A2, TLR8, GABRA2, LRP3, NALF2, VSIG10L2,
RGL1, ADAM1, SNX18, SLC10A5, HEPH, CNGA4, RAB8B, F7DJJ3, ABCG8, HMOX1, EPS8L3, CHRNB3, ELFN2, NRXN3, APBA2, IL20RB, CHRNA4, ANXA9, SYTL5, LOC114679594, PLCD3, TF, ADGRF4, PATJ, CEACAM5,
TMIGD2, MYO1E, GRIK4, PLD1, CNTNAP2, SGMS1, RASL12, MS4A15, DEPTOR, CD163L1, LOC114675520, LOC106995376, RASGEF1B, ADGRD2, MPDZ, A0A5F8A2V9, GABRQ, RAB42, TMEM278, LRRC3B, SEMA3D, ACAP1, LLGL1, ATP6V1B1, TNFRSF19,
KCNN2, LOC106992372, CSNK1G1, LOC707611, AMOTL1, KCNK6, KCNJ6, CRB2, ROBO4, SCUBE2, PIK3CA, IL17RD, PALLD, LRRC3C, FES, ARL14, GABRA6, SORBS3, LOC100429193, RHEBL1, VSIG10, USH1C, LOC700258, RHOBTB1, DOCK1,
A0A5F7ZJ48, ATP9B, VAPB, PVRIG, GP1BA, ADGRL2, C4BPB, PLCD4, CPN2, SOS2, ADAM20, ENTPD1, GPM6A, A0A5F8AG07, TBC1D2B, GSG1L2, ATP10B, LOC100425060, LHFPL3, CALHM4, ROR2, SIDT1, F6S178, LOC717626, TGFBR3L,
RAC3, IL22RA2, HMCN1, KLRB1, LOC114672145, CNTNAP5, ATP2C1, C1QTNF5, LOC720763, RERG, HMCN2, PLP2, SLC27A3, VAMP1, VAV3, CEACAM4, AQP12, AQP8, LHFPL4, ARHGAP27, TPBGL, MS4A5, LMBR1, LILRB3, APBA3,
RHOBTB2, GABRA3, ECEL1, CR1L, LOC717486, NPR1, SUSD3, SYT4, LY75, SVOPL, LRRC4, LINGO2, IL18R1, OSBP, CHAD, ARL11, ADGRF3

Genes annotated directly: located in, IEA | is active in, IEA (55):
- ACVR2A (activin A receptor type 2A)
- AP2A1 (adaptor related protein complex 2 subunit alpha 1)
- AP2A2 (adaptor related protein complex 2 subunit alpha 2)
- AP2M1 (adaptor related protein complex 2 subunit mu 1)
- ARL6IP5 (ADP ribosylation factor like GTPase 6 interacting protein 5)
- CCR3 (C-C motif chemokine receptor 3)
- CD79A (CD79a molecule)
- CD79B (CD79b molecule)
- CD80 (CD80 molecule)
- CD86 (CD86 molecule)
- CDC20 (cell division cycle 20)
- CLEC12A (C-type lectin domain family 12 member A)
- CLEC2B (C-type lectin domain family 2 member B)
- CLEC4D (C-type lectin domain family 4 member D)
- CLEC6A (C-type lectin domain containing 6A)
- CX3CR1 (C-X3-C motif chemokine receptor 1)
- EPOR (erythropoietin receptor)
- FCRL5 (Fc receptor like 5)
- FLVCR1 (FLVCR choline and heme transporter 1)
- FLVCR2 (FLVCR heme transporter 2)
- GFRA2 (GDNF family receptor alpha 2)
- GFRA3 (GDNF family receptor alpha 3)
- GFRA4 (GDNF family receptor alpha 4)
- GNA11 (G protein subunit alpha 11)
- GNAI1 (G protein subunit alpha i1)
- GNAQ (G protein subunit alpha q)
- GPR68 (G protein-coupled receptor 68)
- ICOS (inducible T cell costimulator)
- ICOSLG (inducible T cell costimulator ligand)
- IL7R (interleukin 7 receptor)
- ITGAL (integrin subunit alpha L)
- ITGB2 (integrin subunit beta 2)
- JOSD1 (Josephin domain containing 1)
- MTOR (mechanistic target of rapamycin kinase)
- NOD1 (nucleotide binding oligomerization domain containing 1)
- ORAI1 (ORAI calcium release-activated calcium modulator 1)
- PDCD1 (programmed cell death 1)
- PDCD1LG2 (programmed cell death 1 ligand 2)
- PEAR1 (platelet endothelial aggregation receptor 1)
- PRF1 (perforin 1)
- PRKCB (protein kinase C beta)
- RIC8B (RIC8 guanine nucleotide exchange factor B)
- RIPK2 (receptor interacting serine/threonine kinase 2)
- SCN10A (sodium voltage-gated channel alpha subunit 10)
- SCN11A (sodium voltage-gated channel alpha subunit 11)
- SCN1A (sodium voltage-gated channel alpha subunit 1)
- SCN2A (sodium voltage-gated channel alpha subunit 2)
- SCN3A (sodium voltage-gated channel alpha subunit 3)
- SLAMF1 (signaling lymphocytic activation molecule family member 1)
- SLC12A2 (solute carrier family 12 member 2)
- SLC12A6 (solute carrier family 12 member 6)
- SMURF1 (SMAD specific E3 ubiquitin protein ligase 1)
- TIGIT (T cell immunoreceptor with Ig and ITIM domains)
- TNFRSF1A (TNF receptor superfamily member 1A)
- UMOD (uromodulin)

Genes annotated directly: located in, IEA | is active in, IBA; IEA (25):
- ADCYAP1R1 (ADCYAP receptor type I)
- ADGRG5 (adhesion G protein-coupled receptor G5)
- BCAM (basal cell adhesion molecule)
- CCKBR (cholecystokinin B receptor)
- CD69 (CD69 molecule)
- CR2 (complement C3d receptor 2)
- EFNA5 (ephrin A5)
- EPHB4 (EPH receptor B4)
- ERBB4 (erb-b2 receptor tyrosine kinase 4)
- GRM2 (glutamate metabotropic receptor 2)
- GRM3 (glutamate metabotropic receptor 3)
- HTR5A (5-hydroxytryptamine receptor 5A)
- IL13RA2 (interleukin 13 receptor subunit alpha 2)
- IL2RG (interleukin 2 receptor subunit gamma)
- NECTIN1 (nectin cell adhesion molecule 1)
- NECTIN2 (nectin cell adhesion molecule 2)
- NPY1R (neuropeptide Y receptor Y1)
- RGS7 (regulator of G protein signaling 7)
- SCN2B (sodium voltage-gated channel beta subunit 2)
- SLC19A3 (solute carrier family 19 member 3)
- SLC29A2 (solute carrier family 29 member 2)
- SLC5A6 (solute carrier family 5 member 6)
- TLR3 (toll like receptor 3)
- TLR5 (toll like receptor 5)
- TLR6 (toll like receptor 6)

Genes annotated directly: is active in, IBA | located in, IEA; ISS (35):
- ABCG2 (ATP binding cassette subfamily G member 2)
- ADGRE2 (adhesion G protein-coupled receptor E2)
- ADRB1 (adrenoceptor beta 1)
- ADRB2 (adrenoceptor beta 2)
- APLNR (apelin receptor)
- BDKRB1 (bradykinin receptor B1)
- CFTR (CF transmembrane conductance regulator)
- CMKLR2 (chemerin chemokine-like receptor 2)
- DPEP1 (dipeptidase 1)
- EGFR (epidermal growth factor receptor)
- EPCAM (epithelial cell adhesion molecule)
- F2R (coagulation factor II thrombin receptor)
- FPR1 (formyl peptide receptor 1)
- FPR2 (formyl peptide receptor 2)
- FPR3 (formyl peptide receptor 3)
- GPER1 (G protein-coupled estrogen receptor 1)
- GPR15 (G protein-coupled receptor 15)
- INSR (insulin receptor)
- KLRC1 (killer cell lectin like receptor C1)
- MC1R (melanocortin 1 receptor)
- MCHR1 (melanin concentrating hormone receptor 1)
- MLC1 (modulator of VRAC current 1)
- MRGPRX2 (MAS related GPR family member X2)
- NPSR1 (neuropeptide S receptor 1)
- OPRM1 (opioid receptor mu 1)
- OXTR (oxytocin receptor)
- PKP4 (plakophilin 4)
- PLA2R1 (phospholipase A2 receptor 1)
- PRSS12 (serine protease 12)
- RHAG (Rh associated glycoprotein)
- RHBG (Rh family B glycoprotein)
- SLC22A6 (solute carrier family 22 member 6)
- SLC6A4 (solute carrier family 6 member 4)
- UTS2R (urotensin 2 receptor)
- VAMP2 (vesicle associated membrane protein 2)

Genes annotated directly: colocalizes with, IEA (14):
- SDR16C5 (short chain dehydrogenase/reductase family 16C member 5)
- WWOX (WW domain containing oxidoreductase)
- APC (APC regulator of WNT signaling pathway)
- AIP (aryl hydrocarbon receptor interacting protein)
- RAB10 (RAB10, member RAS oncogene family)
- H2BC11 (H2B clustered histone 11)
- PTPN2 (protein tyrosine phosphatase non-receptor type 2)
- NEDD4L (NEDD4 like E3 ubiquitin protein ligase)
- GAS2L2 (growth arrest specific 2 like 2)
- PTPN1 (protein tyrosine phosphatase non-receptor type 1)
- RASAL1 (RAS protein activator like 1)
- KIF14 (kinesin family member 14)
- CHMP2B (charged multivesicular body protein 2B)
- YWHAE (tyrosine 3-monooxygenase/tryptophan 5-monooxygenase activation protein epsilon)

Genes annotated directly: is active in, IBA; IEA | located in, IEA (67):
- ADAM17 (ADAM metallopeptidase domain 17)
- ADGRF1 (adhesion G protein-coupled receptor F1)
- ADRB3 (adrenoceptor beta 3)
- ALPL (alkaline phosphatase, biomineralization associated)
- AQP9 (aquaporin 9)
- ASIC2 (acid sensing ion channel subunit 2)
- ASIC3 (acid sensing ion channel subunit 3)
- ASIC5 (acid sensing ion channel subunit family member 5)
- C3AR1 (complement C3a receptor 1)
- CASR (calcium sensing receptor)
- CBL (Cbl proto-oncogene)
- CHRNA10 (cholinergic receptor nicotinic alpha 10 subunit)
- CNR2 (cannabinoid receptor 2)
- DRD2 (dopamine receptor D2)
- EDNRA (endothelin receptor type A)
- EFR3B (EFR3 homolog B)
- ERBB3 (erb-b2 receptor tyrosine kinase 3)
- F7GAL1
- FFAR2 (free fatty acid receptor 2)
- GCGR (glucagon receptor)
- GDPD2 (glycerophosphodiester phosphodiesterase domain containing 2)
- GHSR (growth hormone secretagogue receptor)
- GIPR (gastric inhibitory polypeptide receptor)
- GPR171 (G protein-coupled receptor 171)
- GPR19 (G protein-coupled receptor 19)
- HAS2 (hyaluronan synthase 2)
- HAS3 (hyaluronan synthase 3)
- HRH1 (histamine receptor H1)
- HTR1B (5-hydroxytryptamine receptor 1B)
- HTR4 (5-hydroxytryptamine receptor 4)
- HTR6 (5-hydroxytryptamine receptor 6)
- HTR7 (5-hydroxytryptamine receptor 7)
- ICAM2 (intercellular adhesion molecule 2)
- IFNGR1 (interferon gamma receptor 1)
- IZUMO1R (IZUMO1 receptor, JUNO)
- KISS1R (KISS1 receptor)
- LAG3 (lymphocyte activating 3)
- LOC721403
- LTK (leukocyte receptor tyrosine kinase)
- MRGPRD (MAS related GPR family member D)
- MRGPRX4 (MAS-related GPR, member X4)
- MSR1 (macrophage scavenger receptor 1)
- MYD88 (MYD88 innate immune signal transduction adaptor)
- NPFFR2 (neuropeptide FF receptor 2)
- NT5E (5'-nucleotidase ecto)
- OR4M1 (olfactory receptor, family 4, subfamily M, member 1)
- OR5AN1 (olfactory receptor, family 5, subfamily AN, member 1)
- P2RY8 (P2Y receptor family member 8)
- PLXNA1 (plexin A1)
- PLXNB2 (plexin B2)
- PTGER2 (prostaglandin E receptor 2)
- PTGER4 (prostaglandin E receptor 4)
- RRAS2 (RAS related 2)
- SCNN1A (sodium channel epithelial 1 subunit alpha)
- SCNN1D (sodium channel epithelial 1 subunit delta)
- SCNN1G (sodium channel epithelial 1 subunit gamma)
- SIGLEC1 (sialic acid binding Ig like lectin 1)
- SLC16A3 (solute carrier family 16 member 3)
- SLC26A2 (solute carrier family 26 member 2)
- SLC52A3 (solute carrier family 52 member 3)
- SLC6A1 (solute carrier family 6 member 1)
- TMEM81 (transmembrane protein 81)
- TNFRSF10B (TNF receptor superfamily member 10b)
- TRPA1 (transient receptor potential cation channel subfamily A member 1)
- VIPR2 (vasoactive intestinal peptide receptor 2)
- XKR7 (XK related 7)
- XKR8 (XK related 8)

Genes annotated directly: is active in, IEA (31):
- TUBA4A (tubulin alpha 4a)
- PIK3C3 (phosphatidylinositol 3-kinase catalytic subunit type 3)
- CLU (clusterin)
- AP2B1 (adaptor related protein complex 2 subunit beta 1)
- PDK1 (pyruvate dehydrogenase kinase 1)
- IL9R (interleukin 9 receptor)
- SPACA6 (sperm acrosome associated 6)
- GNAZ (G protein subunit alpha z)
- GCG (glucagon)
- GDPD4 (glycerophosphodiester phosphodiesterase domain containing 4)
- MEP1A (meprin A subunit alpha)
- RICTOR (RPTOR independent companion of MTOR complex 2)
- TIMD4 (T cell immunoglobulin and mucin domain containing 4)
- GPR158 (G protein-coupled receptor 158)
- AFAP1 (actin filament associated protein 1)
- SLC2A10 (solute carrier family 2 member 10)
- ABCA2 (ATP binding cassette subfamily A member 2)
- PGR (progesterone receptor)
- ITGA2B (integrin subunit alpha 2b)
- ITGAD (integrin subunit alpha D)
- PTPN6 (protein tyrosine phosphatase non-receptor type 6)
- SMAD7 (SMAD family member 7)
- SLC35F2 (solute carrier family 35 member F2)
- BMP2 (bone morphogenetic protein 2)
- INHBA (inhibin subunit beta A)
- TMEM43 (transmembrane protein 43)
- INHA (inhibin subunit alpha)
- IL4R (interleukin 4 receptor)
- TMEM163 (transmembrane protein 163)
- EXTL3 (exostosin like glycosyltransferase 3)
- FGL1 (fibrinogen like 1)

Genes annotated directly: located in, IEA; ISS (27):
CXADR MTMR1 CCR8 PDE2A3 DSTYK MAPT SELL NLGN4X CCR1 FAS CD40LG CCR2 KCNS1 TYROBP PRKCA MAGI2 CCR5 THY1 HYAL2 CD4 PLCG2 GJB2 CCRL2 CXCR4 KCNMA1
FASLG CD226

Genes annotated directly: is active in, IEA | located in, IEA (6):
ABCC5, CACNA2D1, CD83, ENPP3, SLC12A3, THBD

Genes annotated directly: is active in, IBA; IEA (22):
- NINJ1 (ninjurin 1)
- CBLB (Cbl proto-oncogene B)
- OSMR (oncostatin M receptor)
- HAVCR2 (hepatitis A virus cellular receptor 2)
- IFNGR2 (interferon gamma receptor 2)
- ACKR1 (atypical chemokine receptor 1)
- CHRNB4 (cholinergic receptor nicotinic beta 4 subunit)
- APOBR (apolipoprotein B receptor)
- FOLR1 (folate receptor alpha)
- IL20RA (interleukin 20 receptor subunit alpha)
- ADGRG2 (adhesion G protein-coupled receptor G2)
- GPR25 (G protein-coupled receptor 25)
- HTR3E (5-hydroxytryptamine receptor 3E)
- HCST (hematopoietic cell signal transducer)
- HTR3C (5-hydroxytryptamine receptor 3C)
- A0A1D5QXE5
- IZUMO1 (izumo sperm-oocyte fusion 1)
- CHRNA3 (cholinergic receptor nicotinic alpha 3 subunit)
- SLC26A9 (solute carrier family 26 member 9)
- SLC26A1 (solute carrier family 26 member 1)
- SLC1A4 (solute carrier family 1 member 4)
- RIC8A (RIC8 guanine nucleotide exchange factor A)

Genes annotated directly: is active in, IEA; IBA (4):
IL27RA, GDPD5, ACVR2B, HTR3A

Genes annotated directly: is active in, IEA; IBA | located in, IEA (4):
ANTXR1, SCNN1B, SLC46A1, STX11

Genes annotated directly: located in, ISS (5):
- ACTG1 (actin gamma 1)
- FLCN (folliculin)
- LOC705671 (actin, cytoplasmic 1)
- PLSCR1 (phospholipid scramblase 1)
- PXN (paxillin)

Shown not to apply (1):
- MCOLN2 : is active in, IBA
